Curated Gene Ontology annotations of one organism
Evidence codes: ISS sequence or structural similarity

cytoplasm (cellular component, GO:0005737)
- TSC22D1 (TSC22 domain family protein 1): located in, ISS

mitochondrion (cellular component, GO:0005739)
- TSC22D1: located in, ISS

nucleus (cellular component, GO:0005634)
- TSC22D1: located in, ISS

plasma membrane (cellular component, GO:0005886)
- TSC22D1: located in, ISS

negative regulation of hematopoietic stem cell proliferation (biological process, GO:1902034)
- TSC22D1: involved in, ISS

positive regulation of apoptotic process (biological process, GO:0043065)
- TSC22D1: involved in, ISS

positive regulation of programmed cell death (biological process, GO:0043068)
- TSC22D1: acts upstream of, ISS

positive regulation of transforming growth factor beta receptor signaling pathway (biological process, GO:0030511)
- TSC22D1: involved in, ISS

Organism: Bathyergus suillus
